Organism: Danio rerio
Source: FishEnrichr library GO Biological Process 2018
Set type: genes annotated to a Gene Ontology biological process

Genes (27):
rbpja, mafba, tbxta, p4htmb, abrab, foxc1a, podxl, lmx1bb, tmem234, wt1a, nphs2, osr1, tdgf1, vcana, kirrel2, mdm2, nphs1, pax2a, noto, rbpjb, ponzr1, magi2a, usp40, tbx16, lmx1ba,
cd2ap, apol1

Set: pronephric glomerulus development (GO:0039021)
